# DNA topological change

Organism: Rattus norvegicus
Source: Gene Ontology annotations
Aspect: biological process
Evidence codes: IBA biological aspect of ancestor; IDA direct assay; IEA electronic annotation; ISO sequence orthology; ISS sequence or structural similarity

The process in which a transformation is induced in the topological structure of a double-stranded DNA helix, resulting in a change in linking number.

Genes annotated directly (11):
- Hmgb2l1 (high mobility group box 2-like 1): involved in, ISS; ISO
- Hmgb2l2 (high mobility group box 2 like 2): involved in, ISO
- Top2a (DNA topoisomerase II alpha): acts upstream of or within, ISO | involved in, IDA PMID:11334111; IEA; ISO
- Ly6h (lymphocyte antigen 6 family member H): involved in, IEA
- Top3a (DNA topoisomerase III alpha): involved in, IEA; IBA; ISO
- Top2b (DNA topoisomerase II beta): involved in, IEA; ISO
- Hmgb2 (high mobility group box 2): involved in, ISS; ISO
- Top1mt (DNA topoisomerase I mitochondrial): involved in, IEA; IBA
- Top1 (DNA topoisomerase I): acts upstream of or within, ISO | involved in, IDA PMID:1332866; IEA; IBA; ISO
- Ercc3 (ERCC excision repair 3, TFIIH core complex helicase subunit): involved in, ISO
- Top3b (DNA topoisomerase III beta): involved in, IEA; IBA

Identifier: GO:0006265
Parent terms: is a DNA metabolic process; is a DNA conformation change
